uridine transmembrane transporter activity
Drosophila melanogaster, Gene Ontology annotations

Enables the transfer of uridine, uracil riboside, from one side of a membrane to the other.

Identifier: GO:0015213
Parent terms: is a pyrimidine nucleoside transmembrane transporter activity
Aspect: molecular function
Evidence codes: IDA direct assay

Genes annotated directly (1):
- Mpv17 (Mitochondrial inner membrane protein MPV17): enables, IDA (part of uridine transmembrane transport; occurs in mitochondrial inner membrane) PMID:37810222
